Organism: Bos taurus
Source: Gene Ontology annotations
Aspect: cellular component
Evidence codes: IBA biological aspect of ancestor; IEA electronic annotation; ISS sequence or structural similarity

Genes annotated directly (12):
- BAZ1B (bromodomain adjacent to zinc finger domain 1B): colocalizes with, IEA
- CARM1 (coactivator associated arginine methyltransferase 1): is active in, IEA
- EME2 (essential meiotic structure-specific endonuclease subunit 2): is active in, IEA
- ETAA1 (ETAA1 activator of ATR kinase): is active in, IBA | located in, ISS; IEA
- MMS22L (MMS22 like, DNA repair protein): is active in, IBA | located in, ISS
- MUS81 (MUS81 structure-specific endonuclease subunit): is active in, IEA | located in, IEA
- PARP1 (poly(ADP-ribose) polymerase 1): is active in, ISS
- SMARCA5 (SWI/SNF related, matrix associated, actin dependent regulator of chromatin, subfamily a, member 5): colocalizes with, IEA
- SMARCAL1 (SWI/SNF related, matrix associated, actin dependent regulator of chromatin, subfamily a like 1): is active in, IBA
- TONSL (tonsoku like, DNA repair protein): located in, IEA; ISS | is active in, IBA
- WDHD1 (WD repeat and HMG-box DNA binding protein 1): is active in, IBA
- ZRANB3 (zinc finger RANBP2-type containing 3): is active in, IBA | located in, ISS; IEA

Genes annotated directly: located in, IEA (5):
HLTF, PCNA, RAD51C, REV1, TREX1

Further genes annotated to more specific terms (18):
- A0A3Q1MFW6
- A0A3Q1MGF7
- CDC5L (cell division cycle 5 like)
- HELB (DNA helicase B)
- PLRG1 (pleiotropic regulator 1)
- POLA1 (DNA polymerase alpha 1, catalytic subunit)
- POLA2 (DNA polymerase alpha 2, accessory subunit)
- POLD1 (DNA polymerase delta 1, catalytic subunit)
- POLD2 (DNA polymerase delta 2, accessory subunit)
- POLD3 (DNA polymerase delta 3, accessory subunit)
- POLD4 (DNA polymerase delta 4, accessory subunit)
- PRIM1 (DNA primase subunit 1)
- PRIM2 (DNA primase subunit 2)
- PRPF19 (pre-mRNA processing factor 19)
- TIMELESS (timeless circadian regulator)
- TIPIN (TIMELESS interacting protein)
- TWNK (twinkle mtDNA helicase)
- XPA (XPA, DNA damage recognition and repair factor)

GO term: nuclear replication fork
The Y-shaped region of a nuclear replicating DNA molecule, resulting from the separation of the DNA strands and in which the synthesis of new strands takes place. Also includes associated protein complexes.
Identifier: GO:0043596
Parent terms: is a replication fork; part of nuclear chromosome
Child terms with annotated genes: replication fork protection complex (2); nuclear replisome (18)
